very-low-density lipoprotein particle assembly
Mus musculus, Gene Ontology annotations

The non-covalent aggregation and arrangement of proteins and lipids in the liver to form a very-low-density lipoprotein particle.

Identifier: GO:0034379
Synonyms: VLDL assembly
Parent terms: is a plasma lipoprotein particle assembly
Aspect: biological process
Evidence codes: IDA direct assay; IEA electronic annotation; IMP mutant phenotype; ISO sequence orthology

Genes annotated directly (6):
- Arf1 (ARF GTPase 1): involved in, ISO
- Ces1d (carboxylesterase 1D): acts upstream of or within, IMP PMID:20197051
- Cideb (cell death-inducing DNA fragmentation factor, alpha subunit-like effector B): involved in, IDA PMID:19187774; IDA PMID:23297397
- Fech (ferrochelatase): acts upstream of or within, IMP PMID:11160364
- Lpcat3 (lysophosphatidylcholine acyltransferase 3): involved in, IMP PMID:25806685
- Mfsd2a (MFSD2 lysolipid transporter A, lysophospholipid): acts upstream of or within, IMP (part of cellular response to starvation) PMID:23209793

Genes annotated directly: involved in, IEA; ISO (5):
Acsl3, Apob, Dgat1, Soat1, Soat2
